Compound: ALFUZOSIN
Species: Homo sapiens
Database: Probes & Drugs

Targets (17):
- ALDH1A1 (aldehyde dehydrogenase 1 family member A1): biochemical pActivity 4.45
- SLC6A2 (solute carrier family 6 member 2): biochemical pActivity 4.89
- ADRA2C (adrenoceptor alpha 2C): biochemical pActivity 6.09
- HPGD (15-hydroxyprostaglandin dehydrogenase): biochemical pActivity 4.5
- HSD17B10 (hydroxysteroid 17-beta dehydrogenase 10): biochemical pActivity 4.6
- ADRA1B (adrenoceptor alpha 1B): antagonist; biochemical pActivity 8.1
- GLA (galactosidase alpha): biochemical pActivity 4.53
- KDM4E (lysine demethylase 4E): biochemical pActivity 4.55
- ADRA1D (adrenoceptor alpha 1D): antagonist; biochemical pActivity 8.05
- GAA (alpha glucosidase): biochemical pActivity 4.45
- DRD3 (dopamine receptor D3): biochemical pActivity 4.82
- KCNH2 (potassium voltage-gated channel subfamily H member 2): biochemical pActivity 4.58; cellular pActivity 4.8
- ADRA2B (adrenoceptor alpha 2B): biochemical pActivity 5.05
- SLC22A1 (solute carrier family 22 member 1): cellular pActivity 4.83
- ACHE (acetylcholinesterase (Yt blood group)): biochemical pActivity 7.75
- ADRA1A (adrenoceptor alpha 1A): antagonist; biochemical pActivity 7.95; cellular pActivity 7.42
- ADRA2A (adrenoceptor alpha 2A): cellular pActivity 5.17
